MIC10 (Saccharomyces cerevisiae): relations recorded in curated interaction databases

MIC10 interacts with COX17 (BioGRID) [PMID 25918166]; COX20 (BioGRID) [PMID 22114354]; COX4 (BioGRID) [PMID 23864706]; MIC12 (IntAct/BioGRID) [PMID 21944719, 21987634, 22009199, 22114354, 24714493]; MRPL27 (BioGRID) [PMID 22114354]; MRX3 (BioGRID) [PMID 22114354]; NAB2 (BioGRID) [PMID 19840948]; NDE1 (BioGRID) [PMID 21987634]; ODC1 (BioGRID) [PMID 22114354]; PET100 (BioGRID) [PMID 22114354]; PHB2 (BioGRID) [PMID 21987634]; SLF1 (BioGRID) [PMID 22271760]; SOD2 (BioGRID) [PMID 22114354].
MIC10 is in a complex with MIC12 (IntAct) [PMID 14681455, 21944719, 21987634, 22009199, 25918844].